# ascorbate homeostasis

Organism: Homo sapiens
Source: Gene Ontology annotations
Aspect: biological process
Evidence codes: IBA biological aspect of ancestor; IDA direct assay; IEA electronic annotation; ISS sequence or structural similarity

Any process involved in the maintenance of an internal steady state of ascorbate at the level of a cell.

Genes annotated directly (4):
- CYB561 (cytochrome b561): involved in, ISS; IBA; IEA
- CYB561A3 (cytochrome b561 family member A3): involved in, IBA
- CYB561D2 (cytochrome b561 family member D2): involved in, IDA PMID:23235316; IBA
- CYBRD1 (cytochrome b reductase 1): involved in, IDA PMID:17068337; IBA

Identifier: GO:0140576
Parent terms: is a carbohydrate homeostasis
